Organism: Homo sapiens
Source: ChEA3, ARCHS4 co-expression library
Content: the 300 genes whose expression follows the factor's most closely across public RNA-seq samples

Co-expressed genes (300):
FBL, TSPY14P, PSMD8, TIMM13, CROCCP2, RPL17P41, SEC13, PSPHP1, POP7, CHCHD2, RPL35A, POLR2L, MRPL11, PSMA7, JAGN1, TRMT112, ADRM1, SSR2, YIF1A, TOMM22, ANAPC11, PSMB7, COMMD5, DNLZ, PSMD4,
SLCO1B7, GADD45GIP1, PQBP1, COX5A, BRK1, RPL36, PSMC2, PRELID1, ABT1, PPP1CA, TCP1, RPS26P54, GRWD1, PDRG1, PSPH, SNRPB, PSMB1, AURKAIP1, MDH2, RPL32, ATP5F1B, RPS26P55, SNU13, MRPL21, PFDN2,
LMAN2, NDUFA11, NSUN5, RPS5, RPL15, UQCRC1, OR51V1, HSD17B10, NUDC, ATP5PO, TMEM258, COX4I1, TRAPPC2L, ATP6V0B, JMJD4, OR51B6, HDHD5, RPS21, BRMS1, NME1, TOMM5, MRPL2, EDF1, LSM4, UQCRQ,
TOMM7, C1QBP, THAP7, TIMM17B, POLR2E, TBCA, NDUFAB1, MRPL24, SNX17, LSM2, TXN2, ITPA, GAR1, SF3B5, COPE, NUBP2, LRRC69, SELENOM, TBCAP1, STOML2, RPS14, MRPL52, NR2C2AP, TIMM8B, MRPL49,
MRPL51, APRT, RPS23, CLTA, CYB561D1, AKIRIN1, SLC3A2, ATP6V1F, EMC6, RPS28, RPL36A, GRPEL1, PSMD13, MRPS24, MRPL20, TUFM, NDUFB11, RPS15, NDUFA13, MRPL17, RPL18, MLF2, ROMO1, DDX49, RBM4,
COX6B1, SCYL3, MRPS26, YIPF2, RAN, EMG1, WDR18, TMEM161A, DDT, COPS6, UBXN1, SNRPD3, RPS19, POLR2F, PHB1, SSNA1, DOLPP1, SERF2, NTMT1, MPV17L2, RPS19BP1, PSMC3, FAU, EIF4EBP1, COXFA4,
ARF1, RNF113A, CHMP5, MEA1, RPS27A, UBA52, TMX2, NOP10, COX5B, TRAPPC3, RPS10, EIF6, DRG1, PCMT1, ALG3, EXOSC3, SLC35A2, MRPS12, CREB3, LSM3, MRPL43, PHPT1, MRPL41, RPL37A, THAP3,
IMP3, SELENOS, ATP5F1A, NOL7, UBE2L3, MYDGF, SNRPD2, RPL23AP19, NDUFV1, SLC25A38, NAA10, COPS3, ATP5ME, ELOF1, RBM8A, RPLP1, RPL27A, CHCHD1, CNPY2, NLE1, CCT3, CCT2, AIP, PSMB2, EIF3G,
ALKBH7, DYNC1LI1, ATG101, TMEM208, RPLP2, RCE1, NDUFS5, PSMD14, MINK1, SMIM20, POMP, LYPLA2, RPL10, TIMM10, LSM10, CIAO2B, UFD1, LDLRAD2, MANBAL, ATP5MG, PRMT1, HSPBP1, RNF185, ECI1, NDUFB4,
PUF60, ARHGEF12, PSMC1, UQCRFS1, MRPS34, PSMA4, TMED9, NDUFS3, SLC25A11, CHCHD4, TSSC4, TOMM6, TMEM11, EIF3F, LENG1, NDUFA8, POLE4, OXSM, MRPL54, EIF3K, NDUFB10, UBL5, INTS11, NOB1, NDUFB8,
NHP2, MTFP1, UQCR11, PSMB3, MTND5P33, PSMA5, CISD2, UQCR10, RNF181, COX7A2L, POLR3H, MRPS21, SRRM2, TMEM223, MEAF6, FDX2, TIMM17A, CIMIP2A, MACF1, CCT4, RPS3, SLC25A48, SNRPF, ELOB, HCCS,
COX8A, SFT2D2, GNG5, AP2S1, COX6A1, PEF1, SDHAF2, LSM7, NDUFA6, ADSL, COX14, CCDC107, DNPH1, ILF2, MRPL38, RITA1, PPP4C, SZT2, MRFAP1, NDUFB6, MED8, EIF3I, SARS1, TBCB, MRPL12

Transcription factor: BRF2 (BRF2 general transcription factor IIIB subunit)
